Organism: Homo sapiens
Source: Harmonizome dataset NURSA Protein Complexes
Set type: protein complex
Association: protein-protein complex associations by identification of protein in complex recovered using IP-MS
Measurement: protein complex by immuno-precipitation followed by mass spectrometry

Genes (39):
- PCDHGC5 (protocadherin gamma subfamily C, 5)
- RUFY1 (RUN and FYVE domain containing 1)
- NDRG1 (N-myc downstream regulated 1)
- PLEC (plectin)
- CPLX2 (complexin 2)
- C4B (complement C4B (Chido/Rodgers blood group))
- TUBB (tubulin beta class I)
- ENPP3 (ectonucleotide pyrophosphatase/phosphodiesterase 3)
- HSPA5 (heat shock protein family A (Hsp70) member 5)
- SCAND3 (SCAN domain containing 3)
- TTN (titin)
- PPARG (peroxisome proliferator activated receptor gamma)
- GTF3C5 (general transcription factor IIIC subunit 5)
- ABCC12 (ATP binding cassette subfamily C member 12)
- XRCC6 (X-ray repair cross complementing 6)
- TARS2 (threonyl-tRNA synthetase 2, mitochondrial)
- TRPM5 (transient receptor potential cation channel subfamily M member 5)
- RNH1 (ribonuclease/angiogenin inhibitor 1)
- NBAS (NBAS subunit of NRZ tethering complex)
- HSPA1L (heat shock protein family A (Hsp70) member 1 like)
- EZR (ezrin)
- DDI2 (DDI proteasomal shuttling factor 2)
- RAD54B (RAD54 homolog B)
- LCA5L (lebercilin LCA5 like)
- ARHGAP26 (Rho GTPase activating protein 26)
- HSPA1B (heat shock protein family A (Hsp70) member 1B)
- RIF1 (replication timing regulatory factor 1)
- HSPA8 (heat shock protein family A (Hsp70) member 8)
- SPIRE1 (spire type actin nucleation factor 1)
- HSP90AA1 (heat shock protein 90 alpha family class A member 1)
- FLNA (filamin A)
- RAB33B (RAB33B, member RAS oncogene family)
- MRPL39 (mitochondrial ribosomal protein L39)
- LMNA (lamin A/C)
- TUBB2A (tubulin beta 2A class IIa)
- HSPA2 (heat shock protein family A (Hsp70) member 2)
- SERPINC1 (serpin family C member 1)
- CYP11B2 (cytochrome P450 family 11 subfamily B member 2)
- HSPA6 (heat shock protein family A (Hsp70) member 6)

Gene set: SC-9118 (PDPK1)
